Relations of Homo sapiens DYNLT1 in curated interaction databases, through Pathway Commons

DYNLT1 interacts with AAK1 (BioGRID) [PMID 26638075]; AARSD1 (IntAct/BioGRID) [PMID 25036637, 32296183]; ACACA (BioGRID) [PMID 28718761]; ACOX2 (IntAct/BioGRID) [PMID 32296183]; ACTN1 (IntAct/BioGRID) [PMID 32296183]; ADD1 (BioGRID) [PMID 26638075]; ADD3 (BioGRID) [PMID 26638075]; AMER1 (BioGRID) [PMID 28718761]; ANTXR2 (IntAct) [PMID 20711500]; ANXA2 (BioGRID) [PMID 28718761]; ANXA6 (BioGRID) [PMID 28718761]; APP (BioGRID) [PMID 21832049]; ARFGAP3 (BioGRID) [PMID 26638075]; ARFIP1 (BioGRID) [PMID 26638075]; ARGLU1 (BioGRID) [PMID 26638075]; ARHGAP21 (BioGRID) [PMID 26638075]; ARHGEF2 (BioGRID) [PMID 29089450]; ARID4B (IntAct/BioGRID) [PMID 32296183]; ATF1 (BioGRID) [PMID 28718761]; BAG3 (BioGRID) [PMID 21252941]; BAP1 (BioGRID) [PMID 35446349]; BLM (BioGRID) [PMID 26638075]; BMPR2 (BioGRID/HPRD) [PMID 14583445, 31578224]; BRPF1 (BioGRID) [PMID 28718761]; BRWD1 (BioGRID) [PMID 28718761].
DYNLT1 interacts with BSG (BioGRID) [PMID 34709727]; BTF3L4 (BioGRID) [PMID 28718761]; C1orf35 (BioGRID) [PMID 28718761]; CACTIN (BioGRID) [PMID 26638075]; CAPZB (BioGRID) [PMID 35271311]; CCDC68 (IntAct/BioGRID) [PMID 32296183]; CCND2 (BioGRID) [PMID 27371349]; CCNF (BioGRID) [PMID 36114006]; CCP110 (BioGRID) [PMID 26638075]; CDC25C (BioGRID) [PMID 26638075]; CDCA2 (BioGRID) [PMID 26638075]; CFTR (IntAct) [PMID 36012204]; CHD8 (BioGRID) [PMID 26638075]; CIZ1 (BioGRID) [PMID 26638075]; CKAP2 (BioGRID) [PMID 26638075, 28718761]; CLASP1 (BioGRID) [PMID 35271311]; CLASP2 (BioGRID) [PMID 35271311]; CLIP1 (BioGRID) [PMID 35271311]; CP (BioGRID) [PMID 28718761]; CPNE3 (BioGRID) [PMID 28718761]; CPNE8 (BioGRID) [PMID 28718761]; CPVL (BioGRID) [PMID 26638075]; CTTNBP2NL (BioGRID) [PMID 26638075]; CUL3 (IntAct/BioGRID) [PMID 21145461]; CUL4B (BioGRID) [PMID 26638075].
DYNLT1 interacts with DBT (BioGRID) [PMID 28718761]; DCTN1 (BioGRID) [PMID 26638075, 28718761]; DDB1 (BioGRID) [PMID 28718761]; DDX27 (BioGRID) [PMID 28718761]; DDX41 (BioGRID) [PMID 28718761]; DDX54 (BioGRID) [PMID 30217970]; DHX33 (BioGRID) [PMID 30217970]; DNAH7 (IntAct) [PMID 20360068]; DNAJA1 (BioGRID) [PMID 35271311]; DNAJA2 (IntAct/BioGRID) [PMID 32296183]; DNAJB6 (BioGRID) [PMID 26638075]; DOC2A (HPRD) [PMID 9804756]; DOC2B (HPRD) [PMID 9804756]; DSG2 (BioGRID) [PMID 28718761]; DST (BioGRID) [PMID 26638075]; DVL1 (HPRD) [PMID 10644691]; DVL2 (BIND/BioGRID/HPRD) [PMID 10644691, 26638075]; DYNC1H1 (IntAct/BioGRID) [PMID 22939629, 24986880, 26344197, 26638075, 27173435, 28718761 and 2 more]; DYNC1I1 (BIND/BioGRID/HPRD) [PMID 8943288, 12475239, 15992542, 28718761, 33961781]; DYNC1I2 (IntAct/BioGRID) [PMID 24986880, 26638075, 27173435, 28718761, 32296183, 33961781 and 1 more]; DYNC1LI1 (IntAct/BioGRID) [PMID 22939629, 26344197, 26638075, 27173435, 28718761, 33961781 and 2 more]; DYNC1LI2 (IntAct/BioGRID) [PMID 22939629, 24986880, 26344197, 26638075, 27173435, 28718761 and 1 more]; DYNC2I1 (IntAct/BioGRID) [PMID 26638075, 27173435, 28718761]; DYNC2I2 (IntAct/BioGRID) [PMID 26638075, 27173435, 28718761]; DYNC2LI1 (BioGRID) [PMID 35271311].
DYNLT1 interacts with DYNLL1 (IntAct/BioGRID) [PMID 24986880, 27173435, 35271311, 35831314]; DYNLL2 (IntAct/BioGRID) [PMID 27173435, 35271311]; DYNLRB1 (IntAct/BioGRID) [PMID 22939629, 24986880, 26638075, 27173435]; DYNLRB2 (IntAct/BioGRID) [PMID 27173435]; DYNLT2B (IntAct/BioGRID) [PMID 26638075, 27173435, 28718761, 32296183, 33961781]; DYNLT3 (IntAct/BioGRID) [PMID 27173435, 28718761, 32296183, 35831314]; DYNLT4 (BioGRID) [PMID 33961781]; ECH1 (BioGRID) [PMID 28718761]; EEFSEC (BioGRID) [PMID 35831314]; ELF2 (BioGRID) [PMID 26638075]; EMSY (BioGRID) [PMID 26638075, 28718761]; ERH (BioGRID) [PMID 28718761]; ESR2 (BioGRID) [PMID 29509190]; ESS2 (BioGRID) [PMID 26638075]; ETFA (BioGRID) [PMID 26638075]; ETFB (BioGRID) [PMID 26638075]; EXOC4 (BioGRID) [PMID 26638075]; FARP1 (BioGRID) [PMID 28718761]; FTSJ3 (BioGRID) [PMID 28718761]; FUS (BioGRID) [PMID 28718761]; FXR2 (BioGRID) [PMID 30217970]; GAB1 (BioGRID) [PMID 26638075]; GNA11 (BioGRID) [PMID 28718761]; GNAI3 (BioGRID) [PMID 28718761]; GNB1 (BioGRID) [PMID 28718761].
DYNLT1 interacts with GNB2 (BioGRID) [PMID 28718761]; GNL3 (BioGRID) [PMID 28718761]; H1-2 (BioGRID) [PMID 28718761]; HAVCR1 (BioGRID) [PMID 29693725]; HCFC1 (BioGRID) [PMID 26638075]; HECTD1 (BioGRID) [PMID 26638075]; HSCB (IntAct/BioGRID) [PMID 28380382]; HSPB7 (IntAct/BioGRID) [PMID 32296183]; HSPB9 (IntAct/HPRD) [PMID 5503857, 15503857]; HTRA2 (IntAct/BioGRID) [PMID 31617661]; IBTK (BioGRID) [PMID 26638075]; ILF2 (BioGRID) [PMID 30217970]; IMMP1L (IntAct/BioGRID) [PMID 31617661]; IMMP2L (IntAct/BioGRID) [PMID 31617661]; IQSEC1 (BioGRID) [PMID 26638075]; KDM1A (BioGRID) [PMID 26638075]; KIAA0586 (BioGRID) [PMID 26638075]; KIAA1671 (BioGRID) [PMID 26638075]; KIF2A (BioGRID) [PMID 30217970]; KLF12 (BioGRID) [PMID 26638075]; KLHL7 (BioGRID) [PMID 28718761]; KLK15 (IntAct/BioGRID) [PMID 32296183]; KMT2A (BioGRID) [PMID 26638075]; KNL1 (BioGRID) [PMID 26638075]; KRI1 (BioGRID) [PMID 28718761].
DYNLT1 interacts with KRT19 (BioGRID) [PMID 28718761]; LIN54 (BioGRID) [PMID 26638075]; LMNA (BioGRID) [PMID 26344197]; LMNB2 (BioGRID) [PMID 26344197]; LNX1 (IntAct/BioGRID) [PMID 32296183]; LRIF1 (BioGRID) [PMID 26638075]; LTBP4 (BioGRID) [PMID 28718761]; LTV1 (BioGRID) [PMID 28718761]; LUC7L2 (BioGRID) [PMID 28718761]; LUZP1 (BioGRID) [PMID 26638075]; LYAR (BioGRID) [PMID 28718761]; LYN (BioGRID) [PMID 28718761]; MAP7D3 (BioGRID) [PMID 26638075]; MAPRE1 (BioGRID) [PMID 35271311]; MAPRE2 (IntAct/BioGRID) [PMID 27173435]; MARK1 (IntAct) [PMID 32296183]; MASTL (BioGRID) [PMID 26638075]; MCCC1 (BioGRID) [PMID 28718761]; MIS18A (BioGRID) [PMID 26638075]; MOCS2 (BioGRID) [PMID 26638075]; MTPAP (BioGRID) [PMID 28718761]; MTUS1 (BioGRID) [PMID 26638075]; NBN (BioGRID) [PMID 28718761]; NCAPH (BioGRID) [PMID 26638075]; NDEL1 (BioGRID) [PMID 26638075].
DYNLT1 interacts with NEFL (IntAct) [PMID 32814053]; NFRKB (BioGRID) [PMID 26638075]; NHSL2 (IntAct/BioGRID) [PMID 32296183]; NKAP (BioGRID) [PMID 28718761]; NOC2L (BioGRID) [PMID 28718761]; NOC3L (BioGRID) [PMID 28718761]; NPEPPS (BioGRID) [PMID 26344197]; NR2C2 (BioGRID) [PMID 30463901]; NR3C1 (BioGRID) [PMID 26638075]; NRBP1 (BioGRID) [PMID 26638075]; NSA2 (BioGRID) [PMID 28718761]; NSFL1C (BioGRID) [PMID 28718761]; NTAQ1 (IntAct/BioGRID) [PMID 32296183]; NUDCD1 (BioGRID) [PMID 35831314]; NUDCD3 (BioGRID) [PMID 35831314]; NUFIP2 (BioGRID) [PMID 26638075]; NUP153 (BioGRID) [PMID 23840580]; NUP50 (BioGRID) [PMID 26638075]; NUP62 (BioGRID) [PMID 23840580]; NUP98 (BioGRID) [PMID 23840580]; OGT (BioGRID) [PMID 26638075]; OLFM3 (IntAct/BioGRID) [PMID 32296183]; PAFAH1B1 (IntAct/BioGRID) [PMID 27173435]; PC (BioGRID) [PMID 28718761]; PCCA (BioGRID) [PMID 28718761].
DYNLT1 interacts with PCCB (BioGRID) [PMID 28718761]; PELO (IntAct/BioGRID) [PMID 32296183]; PHF12 (BioGRID) [PMID 28718761]; PITX2 (IntAct/BioGRID) [PMID 32296183]; PLD2 (BioGRID) [PMID 33961781]; PLEC (BioGRID) [PMID 28718761]; PLEKHA5 (BioGRID) [PMID 26638075]; PMS1 (BioGRID) [PMID 26638075]; PPIG (BioGRID) [PMID 28718761]; PPP4C (BioGRID) [PMID 26638075]; PRKCA (BioGRID) [PMID 28718761]; PRMT1 (IntAct/BioGRID) [PMID 27173435]; PRMT5 (BioGRID) [PMID 28718761]; PSKH2 (IntAct/BioGRID) [PMID 32707033]; PSMA1 (IntAct/BioGRID) [PMID 32296183]; PTGES3L-AARSD1 (IntAct/BioGRID) [PMID 25036637, 32296183]; PTH2R (IntAct/BioGRID) [PMID 32296183]; PVR (BioGRID) [PMID 11751937]; RAB11FIP1 (BioGRID) [PMID 26638075]; RAD21 (BioGRID) [PMID 22145905]; RAD50 (BioGRID) [PMID 28718761]; RAPGEF6 (BioGRID) [PMID 26638075]; RAVER1 (BioGRID) [PMID 22939629]; RBM14 (BioGRID) [PMID 30217970]; RIOK1 (BioGRID) [PMID 28718761].
DYNLT1 interacts with RPA1 (BioGRID) [PMID 35831314]; RPA2 (BioGRID) [PMID 35831314]; RPL22 (BioGRID) [PMID 28718761]; RRAGA (IntAct/BioGRID) [PMID 32296183]; S100A10 (BioGRID) [PMID 28718761]; SAP130 (BioGRID) [PMID 26638075]; SDCBP (IntAct/BioGRID) [PMID 32296183]; SIRPA (BioGRID) [PMID 32296183]; SLC25A10 (BIND) [PMID 15117959]; SNAP23 (BioGRID) [PMID 28718761]; SNX4 (BioGRID) [PMID 35831314]; SOD1 (BioGRID) [PMID 21252941]; SPEN (BioGRID) [PMID 26638075]; SPTBN2 (BioGRID) [PMID 28718761]; SSBP1 (BioGRID) [PMID 28718761]; SUMO3 (BioGRID) [PMID 26344197]; SVIL (BioGRID) [PMID 16880273]; SYNRG (BioGRID) [PMID 26638075]; TASOR (BioGRID) [PMID 26638075]; TCEANC (IntAct/BioGRID) [PMID 32296183]; TCTN3 (BioGRID) [PMID 26638075]; TEX2 (BioGRID) [PMID 26638075]; TIPRL (IntAct/BioGRID) [PMID 27173435]; TP53BP2 (BioGRID) [PMID 26638075]; TPR (BioGRID) [PMID 35831314].
DYNLT1 interacts with TRIM14 (BioGRID) [PMID 29053956]; TROAP (HPRD) [PMID 12049630]; TUBA3C (BioGRID) [PMID 21988832]; TUBB4B (BioGRID) [PMID 35271311]; TXN (BioGRID) [PMID 21988832]; UBA6 (BioGRID) [PMID 26344197, 35831314]; UXT (IntAct/BioGRID) [PMID 32296183]; VDAC1 (BIND/BioGRID/HPRD) [PMID 12009301]; VIM (IntAct/BioGRID) [PMID 27173435]; VPS33B (BioGRID) [PMID 28718761]; WAPL (BioGRID) [PMID 26638075]; WDCP (BioGRID) [PMID 26638075, 28718761]; WFS1 (IntAct) [PMID 32814053]; XRN2 (BioGRID) [PMID 30217970]; YES1 (BioGRID) [PMID 22939629, 28718761]; YWHAE (BioGRID) [PMID 35271311]; YWHAZ (BioGRID) [PMID 35271311]; ZBTB21 (BioGRID) [PMID 26638075]; ZC3H14 (BioGRID) [PMID 26638075]; ZCCHC17 (BioGRID) [PMID 28718761]; ZNF318 (BioGRID) [PMID 26638075].
DYNLT1 is in a complex with DYNC1H1 (IntAct) [PMID 14681455, 24986880]; DYNC1I2 (IntAct) [PMID 14681455, 24986880]; DYNC1LI2 (IntAct) [PMID 14681455, 24986880]; DYNC2H1 (CORUM) [PMID 25205765]; DYNC2I1 (CORUM) [PMID 25205765]; DYNC2I2 (CORUM) [PMID 25205765]; DYNC2LI1 (CORUM) [PMID 25205765]; DYNLL1 (IntAct/CORUM) [PMID 14681455, 24986880, 25205765]; DYNLL2 (CORUM) [PMID 25205765]; DYNLRB1 (IntAct/CORUM) [PMID 14681455, 24986880, 25205765]; DYNLRB2 (CORUM) [PMID 25205765]; DYNLT2B (CORUM) [PMID 25205765]; DYNLT3 (CORUM) [PMID 25205765]; NUDCD3 (CORUM) [PMID 25205765].